regulation of ventricular cardiac muscle cell membrane depolarization
Sus scrofa, Gene Ontology annotations

Any process that modulates the establishment or extent of a membrane potential in the depolarizing direction away from the resting potential in a ventricular cardiomyocyte.

Identifier: GO:0060373
Synonyms: regulation of ventricular cardiomyocyte membrane depolarization
Parent terms: is a regulation of membrane depolarization
Aspect: biological process
Evidence codes: IEA electronic annotation

Genes annotated directly (3):
- CAV3 (caveolin 3): involved in, IEA
- SCN3B (sodium voltage-gated channel beta subunit 3): involved in, IEA
- SMAD7 (SMAD family member 7): involved in, IEA
